Organism: Caenorhabditis elegans
Source: WormEnrichr library GO Biological Process GeneRIF Predicted zscore
Set type: genes predicted for the term from their co-expression with genes already linked to it

Genes (200):
marc-4, jmjd-3.1, F53C3.5, C02B10.3, che-3, ten-1, max-1, zfh-2, frm-7, T28D6.4, unc-86, egl-30, dip-2, pac-1, pros-1, jip-1, snx-27, Y97E10AR.1, R04E5.8, unc-26, bam-2, C29H12.6, Y43F8C.3, unc-51, agr-1,
snf-1, F10G8.8, zfp-1, mig-10, cdh-9, unc-73, B0198.3, F52G3.1, let-526, gid-2, ncx-3, ddr-1, mig-39, rpm-1, syd-2, klc-2, ncam-1, unc-41, ptp-3, ceh-6, ftt-2, gpb-1, rgs-6, ceh-48, nhr-1,
unc-79, unc-115, F10E7.9, ccep-290, zoo-1, mig-38, scd-1, ptp-1, Y39G10AR.11, sup-37, acy-1, F26F12.3, fmi-1, toe-4, bug-1, nlr-1, C35E7.4, W03G11.4, ttyh-1, apb-1, F54C8.6, ldb-1, osg-1, unc-16, Y54G2A.26,
ebax-1, ZC443.3, anoh-2, toca-1, sdn-1, set-19, sma-9, ZK287.1, slo-1, lgl-1, magi-1, spc-1, lin-59, gogo-1, cam-1, pqn-41, mab-20, C05E11.3, ddr-2, exc-7, ephx-1, cnt-2, smp-1, jac-1, syg-1,
ceh-20, magu-2, F07A5.4, vab-1, mapk-15, miz-1, sad-1, unc-33, hbl-1, F57A8.1, Y64G10A.7, ttx-1, cls-3, ajm-1, K05F1.6, ptr-5, plx-2, madd-2, sax-3, grdn-1, F54E4.3, aex-3, mbk-2, unc-70, dyn-1,
M02E1.1, jnk-1, syd-1, dep-1, unc-44, unc-34, egl-27, F47G4.4, T14B1.1, nrx-1, lad-2, syg-2, syd-9, ttbk-7, frm-3, K09F5.6, C14A11.2, F28E10.1, sax-7, hlb-1, cpna-5, C11E4.6, unc-10, lin-17, zag-1,
F14B4.1, shn-1, unc-14, F33G12.6, cbp-1, cfi-1, hmr-1, wdfy-3, unc-2, Y73F8A.5, chts-1, daf-1, rig-1, fmil-1, vab-3, daf-19, chd-7, F07C6.4, dlg-1, M03C11.1, mel-11, unc-53, nhl-3, Y67D8C.9, rin-1,
W06H8.6, sup-12, grk-1, lrch-1, hmp-1, nab-1, dsh-1, ark-1, tol-1, apl-1, F38B6.6, kal-1, ctbp-1, rgs-1, pis-1, flcn-1, dpy-21, F20C5.6, afd-1, coh-1, hlh-30, daf-3, K10C3.4, F25F8.1, ceh-58

Gene set: regulation of GTPase activity (GO:0043087)
